Set: PMC4388387-pone.0122333.s005.xlsx-270 WTG up-Zirn Et Al 2006
Species: Homo sapiens
Database: Enrichr library Rummagene signatures
Study: PMC4388387
Set type: gene sets mined from supplementary tables of open-access papers
Resource: https://rummagene.com/

Labelled up (89):
AKR1C2 AKR1C1 PGAM2 ENPP2 NNAT MYH1 MBNL1 TMEM47 CACNG1 TSPAN7 FHL1 H1-2 TNNT2 FBXO32 AMPD1 GREM2 PRKCQ CAPN6 TNNI1 MB ACTG2 FMO1 GSTT1 FNDC5 CRYM
DPT BIN1 IGFBP3 ZNF207 SPARCL1 MTURN EMP2 COLGALT2 FBLN1 SMPX HSPB2 EDNRA TMEM200A F10 SRPX AKR1C4 GPM6B MATN2 COL1A2 TNNI2 NRN1 CDC20 FABP3 ITGB1BP2 IRX3
ELN SEMA6C CKMT2 AKR1C3 NEO1 EDN3 EGFL6 CASQ2 IGFBP5 SGCA SULT1E1 ITM2A APCDD1 MYL6B CPA3 SLC25A1 TPM1 MYL3 NDUFB6 NRAP FABP7 IGDCC4 CRYAB ADRA2A WIF1
ZDHHC2 MYL2 COL15A1 HSPB8 COL9A3 SCN3B TBX15 LRRC17 ALDH1A1 MSMO1 RAB9B CYP2J2 CACNB1 PITX2
